Organism: Homo sapiens
Source: Enrichr library Rare Diseases AutoRIF ARCHS4 Predictions
Set type: genes associated with a disease
Resource: https://amp.pharm.mssm.edu/geneshot/

Genes (200):
A1CF, AADAC, ABCB4, ABCC2, ABCG5, ABCG8, ACOT12, ACOX2, ACSM2A, ACSM2B, ACSM5, ADH1A, ADH4, ADH6, AFM, AGT, AGXT, AGXT2, AHSG, AKR1C4, ALB, ALDH4A1, AMBP, ANG, ANGPTL3,
ANO6, APCS, APOA2, APOA5, APOB, APOC1, APOC2, APOC3, APOC4, APOC4-APOC2, APOH, APOM, ARFGEF2, ARG1, ASGR1, ASGR2, ATRN, BAAT, BHMT, BHMT2, C2, C2orf72, C3, C3P1, C4A,
C4BPA, C5, C6, C8A, C8B, CANX, CERS2, CFB, CFHR2, CFHR5, CFI, CLTC, CNOT1, CPB2, CRYAA, CYP2A6, CYP2C18, CYP2C8, CYP2C9, CYP2D6, CYP2E1, CYP4A11, CYP4A22, CYP4F2, CYP8B1,
DIO1, DPYS, EHHADH, EIF4G1, ENTPD5, F10, F11, F12, F13B, F5, F7, F9, FETUB, FGA, FGB, FGFR4, FGG, FGL1, FMO3, FMO5, FTCD, G6PC1, GATM, GBP7, GCN1,
GJB1, GLUD1, GLYAT, GLYATL1, GYS2, HAO1, HAO2, HDLBP, HGD, HGFAC, HNF4A, HP, HPD, HPN, HPR, HPX, HRG, HSD17B6, HYAL1, INHBC, IPO7, ITIH1, ITIH2, ITIH3, ITIH4,
KNG1, MAN1A1, MASP2, MAT1A, MBL2, MLXIPL, MST1, MST1L, MST1P2, MTND4P20, MTTP, NOMO1, NOMO2, NOP9, NR1H4, NR1I2, ORM1, ORM2, PAH, PCK1, PCK2, PIPOX, PLA2G12B, PLG, PLGLB2,
PON1, POR, PROC, PRODH2, PROZ, PTPN11, RAD23B, RBP4, RBP5, RGN, RP11-407N17.3, RP4-608O15.3, RRBP1, SAA4, SEC16B, SEMA4G, SERPINA1, SERPINA11, SERPINA4, SERPINA5, SERPINA7, SERPINC1, SERPIND1, SERPINF2, SHMT1,
SLC10A1, SLC22A1, SLC22A7, SLC27A2, SLC28A1, SLC2A2, SLC38A3, SLC39A14, SLC39A7, SLCO1B1, SMLR1, SULT2A1, TDO2, TF, TM4SF5, TMPRSS6, UGGT1, UGT1A4, UGT1A9, UGT2B10, UGT2B15, UGT2B4, UGT2B7, UROC1, VTN

Set: Sondheimer syndrome
